Disease: familial chronic myelocytic leukemia-like syndrome
Species: Danio rerio
Database: Alliance of Genome Resources disease annotations
Description: A chronic myeloid leukemia characterized by chronic myelocytic leukemia in early infancy and absence of the BCR/ABL fusion gene (Philadelphia chromosome).
Identifier: DOID:0060761
Synonyms: Cml-Like Syndrome, Familial
Parent terms: is a chronic myeloid leukemia; is a Hereditary Neoplastic Syndromes
Evidence codes: IEA electronic annotation

Associated genes (1):
- irf8 (interferon regulatory factor 8): implicated via orthology, IEA based on Irf8 (Mmu)
